# L-fuconate dehydratase activity

Organism: Bos taurus
Source: Gene Ontology annotations
Aspect: molecular function
Evidence codes: IEA electronic annotation; ISS sequence or structural similarity

Catalysis of the reaction: L-fuconate = 2-dehydro-3-deoxy-L-fuconate + H2O.

Genes annotated directly (1):
- ENOSF1 (enolase superfamily member 1): enables, IEA; ISS

Identifier: GO:0050023
Synonyms: L-fuconate hydratase activity
Parent terms: is a hydro-lyase activity
